Organism: Homo sapiens
Source: Enrichr library Virus-Host PPI P-HIPSTer 2020
Set type: human proteins that interact, or are predicted to interact, with a virus or viral protein
Resource: http://phipster.org/

Genes (36):
- MPZL3 (myelin protein zero like 3)
- STAT3 (signal transducer and activator of transcription 3)
- CFHR4 (complement factor H related 4)
- CFHR2 (complement factor H related 2)
- GRB2 (growth factor receptor bound protein 2)
- IGSF3 (immunoglobulin superfamily member 3)
- C4BPB (complement component 4 binding protein beta)
- FN1 (fibronectin 1)
- BRCA1 (BRCA1 DNA repair associated)
- CSMD1 (CUB and Sushi multiple domains 1)
- SRPX (sushi repeat containing protein X-linked)
- CD8B (CD8 subunit beta)
- NPM1 (nucleophosmin 1)
- CSMD2 (CUB and Sushi multiple domains 2)
- ICAM1 (intercellular adhesion molecule 1)
- SELP (selectin P)
- SCN2B (sodium voltage-gated channel beta subunit 2)
- SVEP1 (sushi, von Willebrand factor type A, EGF and pentraxin domain containing 1)
- EP300 (EP300 lysine acetyltransferase)
- CFH (complement factor H)
- VSTM2B (V-set and transmembrane domain containing 2B)
- CFHR3 (complement factor H related 3)
- FBLN7 (fibulin 7)
- CD101 (CD101 molecule)
- CD8A (CD8 subunit alpha)
- CD55 (CD55 molecule (Cromer blood group))
- CFHR1 (complement factor H related 1)
- VCAM1 (vascular cell adhesion molecule 1)
- CSNK2A1 (casein kinase 2 alpha 1)
- ICOS (inducible T cell costimulator)
- SRC (SRC proto-oncogene, non-receptor tyrosine kinase)
- CFHR5 (complement factor H related 5)
- JAML (junction adhesion molecule like)
- TIMD4 (T cell immunoglobulin and mucin domain containing 4)
- HAPLN1 (hyaluronan and proteoglycan link protein 1)
- ATM (ATM serine/threonine kinase)

Gene list: Human rhinovirus B26 1C
